Organism: Homo sapiens
Source: DSigDB
Evidence: approved drug, ChEMBL activity

Targets (3):
- APEX1 (apurinic/apyrimidinic endodeoxyribonuclease 1): Potency 4466.8 nM
- EHMT2 (euchromatic histone lysine methyltransferase 2): Potency 14125.4 nM
- KCNH2 (potassium voltage-gated channel subfamily H member 2): Potency 10000.0 nM

Compound: Cyclobenzaprine hydrochloride
